Set: PMC8021191-pone.0249558.s006.xlsx-Gene sets-INHA UP ENG UP
Species: Homo sapiens
Database: Enrichr library Rummagene signatures
Study: PMC8021191
Set type: gene sets mined from supplementary tables of open-access papers
Resource: https://rummagene.com/

Labelled up (172):
ARHGEF1, ADARB1, PPM1F, KCNA5, P3H1, FZD2, TBKBP1, PGF, CSPG4, NLGN2, SH3PXD2A, PTH1R, CCM2L, AGPAT4, NRGN, FLT4, ABCG4, FHOD1, SLC8A3, CEP112, AZIN2, NFATC4, GPR20, KIFC3, PTPRM,
CACNA1H, WTIP, PEAR1, ATP1B2, ITGA7, EVL, ARAP3, DLG4, TBX2, ARHGEF25, PCDHB15, ACKR3, RASL10A, PRX, IHO1, FSCN1, LDLRAD2, FAM219A, PPP1R9B, NRIP2, CMTM5, SAMD11, NAP1L3, MMP23B, LIMS2,
ZNF467, DLL1, MAP6, MMP17, LGI4, CLEC11A, PKN3, CSRP1, EGFL7, DZIP1L, HRC, CLEC4F, VTN, PPP1R12C, GPRASP1, FAM43B, TNS2, PTGER1, ABCB4, JAG2, TMEM132E, RNF166, TMCC2, SCARA3, C1QTNF4,
SEMA4C, TMEM121, EXOC3L1, SORBS3, SLIT3, KLHL30, PRSS35, SEMA6C, PKIG, SH3TC1, NDN, SEMA3F, CCDC184, SLC45A1, PTCH2, BACE1, GALNT16, NKD2, WNT9B, HOXD9, TMEM184B, CRMP1, FGF18, LAMB2, FES,
CCDC102A, JPH2, PRR29, ARHGAP4, PRCD, SEMA7A, CC2D2B, SCARF2, SLC39A13, SNPH, EXTL1, KCNC4, GPR162, SNED1, NAV1, CYP46A1, DES, WSCD1, MAGEL2, DOK6, MPRIP, LINGO1, SMAD6, MFAP2, MAP3K12,
SLC12A5, EBF4, LAMC3, C1QTNF6, SAMD14, ZBTB47, SMARCD3, MYOZ3, TCF7L1, UBTD1, IGDCC4, CRLF1, ANGPT4, ITGA10, FAM228A, TMEM59L, STMN2, F10, ITIH3, RADIL, VASH1, SYNC, CYB5R3, WFDC1, MAPK11,
NOTCH4, LCAT, USHBP1, RHOBTB2, ADAM23, SLCO1C1, SYN1, BEGAIN, SYN3, PRRT1, ADAMTS14, SH3RF3, MSX1, PLEKHG2, PCDHB4, NOG, ARHGEF17, KCTD17, NES, ZNF362, KLHDC8A, ATOH8
